Organism: Caenorhabditis elegans
Source: TFLink, small- and large-scale evidence

Targets (823):
txdc-9 aps-1 hlh-11 mcm-10 sco-1 sys-1 ced-5 thoc-5 sec-61.G rnf-1 nhr-255 mes-2 arv-1 rtcb-1 set-16 ragc-1 hrpu-1 atp-2 kvs-3 mlcd-1 rhy-1 dnj-22 pde-6 gut-2 mdh-2
eif-2Bdelta eif-3.C atf-6 rps-23 cls-2 rsl-24D1 ppm-1.G sri-5 dpy-27 mma-1 rnh-2 sly-1 ndx-6 dpm-3 lin-35 sip-1 lin-28 rpl-35A exos-9 lgg-2 cpt-2 swsn-6 erfa-3 simr-1 gcn-2
nola-3 tsp-21 npp-13 lin-9 smg-8 oga-1 his-48 let-858 rfc-4 fah-1 rde-4 lim-8 manf-1 ceclc-5 cyn-3 mrpl-28 bmy-1 cpz-2 xbp-1 clpp-1 miz-1 misc-1 atp-1 ppk-3 rbg-3
tyr-3 gpap-1 nas-10 dus-2 lin-46 micu-1 ari-1.4 spas-1 aco-2 col-38 cogc-4 cul-3 nucb-1 serp-1.1 ahsa-1 gly-13 ccch-3 cah-4 atp-5 memb-1 chmp-7 cids-2 lrk-1 dhhc-7 fust-1
hst-2 nhr-21 pck-2 srz-62 natc-1 jmjd-1.2 ugtp-1 aakg-5 egl-30 cct-1 rpl-35 cpn-3 set-2 hcp-6 epg-8 mcrs-1 chst-1 pas-5 wdr-46 cye-1 rpl-15 snr-4 atg-18 pbrm-1 pak-2
hmg-1.2 cyc-2.1 hrpa-1 praf-3 cox-5B sax-1 thoc-7 gfi-3 rpl-10a pole-1 szy-20 mff-2 rpl-5 marb-1 eif-3.E vha-8 ipla-3 nhr-68 snr-1 enu-3.1 wip-1 wee-1.3 athp-1 alh-1 ddp-1
prx-19 nhr-97 dnj-19 mdt-22 ran-5 tre-1 lem-2 baf-1 ltd-1 mesp-1 ubq-1 myrf-1 num-1 rbbp-5 edc-4 malt-1 nstp-6 cacn-1 inx-13 rpl-29 cebp-2 hex-3 swsn-3 prp-19 wrt-3
lin-40 dod-21 asb-2 ifbp-1 algn-14 tpa-1 wve-1 nurf-1 cox-5A cyn-1 atx-2 nhl-2 vps-51 rcor-1 pdi-2 mrps-31 lig-4 nhr-142 gmeb-1 ubc-3 cox-14 adh-1 mrps-17 coa-3 suco-1
rps-20 sec-61.B smc-5 rpl-6 ekl-4 hgo-1 tomm-20 mrpl-45 rpa-2 snu-66 clec-126 pola-1 sms-2 daf-22 crh-1 mppb-1 unc-23 lpd-9 trap-2 rab-7 atp-3 usp-48 cwc-15 algn-6 dnj-9
fzo-1 pph-4.1 timm-23 aipl-1 ubh-4 sftb-1 htz-1 imb-3 dnsn-1 ugt-20 rpl-18 rbr-2 attf-2 ppgn-1 sec-24.1 har-1 phf-14 nasp-2 gst-42 enpl-1 nhr-104 teg-1 tpp-2 pcmd-1 eea-1
mrps-28 nhr-50 cap-1 metl-1 glr-6 pbs-1 lin-53 erh-1 dcn-1 rbm-25 tufm-2 trr-1 icd-2 lpd-7 cee-1 hsp-110 mig-5 imb-1 srh-76 fbxc-44 dhs-25 mrpl-1 rpn-11 acl-6 ubc-7
tbc-14 reps-1 cest-5.1 rpl-11.2 clec-104 mrps-24 sqv-3 mekk-3 taf-11.3 smo-1 sma-2 ikke-1 nap-1 eef-2 ppm-1.A taf-10 bag-1 rpsa-1 gob-1 emb-4 pdi-6 tag-342 rpl-31 atg9 dgat-2
rpl-38 mask-1 pqn-21 npp-6 supr-1 cdl-1 rpl-9 ruvb-1 exos-8 agt-2 nspc-17 rps-15 cdk-5 tmed-10 nspe-8 top-2 sdc-2 let-70 ints-8 sec-3 cox-6A srh-17 rtfo-1 snx-13 sdha-1
ubr-4 twk-10 mtm-9 asg-2 unc-85 uri-1 nep-26 osgl-1 ajm-1 pfd-3 idh-2 vps-39 mtm-3 lin-23 ints-9 perm-3 mans-3 eas-1 cbl-1 cpsf-1 hrpu-2 wrm-1 zip-11 his-2 lin-66
tasp-1 nipi-3 ego-2 fbxa-90 mrpl-47 pqn-87 spe-48 zfp-3 dot-1.1 algn-13 cdc-48.1 pcaf-1 haf-3 ric-19 mrps-21 cyc-1 polh-1 imp-3 drap-1 pqn-70 cup-14 tub-2 akap-17A gtsf-1 klc-1
emb-1 ttc-7 mrpl-17 rheb-1 bli-6 rps-28 pms-2 rsp-5 tag-267 gmps-1 rpn-9 rsp-1 rbc-2 urm-1 rnf-121 atfs-1 eif-3.B rpl-3 hira-1 piit-1 sre-23 mre-11 pptr-2 lev-9 rab-18
efl-1 pcn-1 farl-11 aldo-2 vab-10 dpy-23 pcrg-1 lron-10 rpl-18A ssb-1 col-71 mics-1 wdr-5.3 rpl-13 his-4 ech-5 mcm-4 cdc-73 sel-10 akt-2 imp-2 tin-9.1 eor-2 sor-3 col-117
pfd-5 dld-1 spd-1 aqp-10 arp-11 ify-1 twk-5 cept-2 vdac-1 prp-8 hyls-1 rde-8 hda-6 sec-15 cdk-11.2 tom-1 pfd-4 par-2 cyp-13A5 atf-7 zwl-1 dvc-1 tag-322 cyn-4 mrt-2
tdo-2 gst-27 rpn-5 mrck-1 apb-1 pinn-1 drr-2 impt-1 klp-18 fat-3 nhr-119 ints-1 rsp-2 pmk-2 cyn-10 acin-1 nrde-2 sqd-1 usp-39 srd-4 tpra-1 bath-42 set-4 fip-1 ldp-1
hpr-17 ekl-6 hsr-9 ints-4 dbt-1 C51G7.1 clu-1 emc-6 kel-3 hrpf-2 eef-1G ska-1 swp-1 ccz-1 rpb-11 jtr-1 unc-132 sph-1 rps-10 npp-18 mpdu-1 dnc-3 chk-1 mib-1 tbcd-1
atg-16.1 lgc-25 sas-4 kgb-1 cox-10 gcc-1 rrsr-1 rps-15A bir-1 cul-4 lpd-2 cogc-2 hrpk-1 mek-5 zipt-9 rpt-2 rps-4 fubl-2 lcmt-1 mev-1 slrp-1 rsa-2 nol-56 cel-1 rpl-7A
ftn-1 cpf-2 wrb-1 cdk-9 pfd-6 alg-1 ins-39 acl-1 copz-1 mdt-6 spk-1 let-630 dnj-28 ipla-6 wht-3 algn-5 prpf-4 cebp-1 mtm-5 atg-9 ash-2 ucr-2.2 cbp-1 srh-2 phm-2
wapl-1 ftt-2 ugt-13 ska-3 rpl-37A cdc-6 gna-1 frg-1 akap-1 taf-12 tag-65 ima-2 spn-4 ccch-1 act-4 nuo-2 nra-2 mdf-1 gst-20 dnj-14 bca-1 mrg-1 tofu-1 eef-1A.1 crt-1
unc-115 ztf-7 npp-22 uba-2 chaf-2 snr-3 mrpl-18 uggt-1 trm-2A ctf-4 scyl-1 srh-89 gcn-1 romo-1 lin-15B vha-1 pfd-1 spr-2 ufd-3 col-147 rbd-1 elb-1 zip-2 pch-2 cct-8
epg-7 glo-4 eif-2Bbeta uba-5 spe-46 mpz-3 cyp-43A1 cap-2 vps-37 mrpl-49 mif-4 umps-1 cJTB-like hsp-60 nhr-57 mdt-1.2 ruvb-2 smc-3 dagl-2 csn-1 larp-1 set-21 hpo-9 calu-2 tiar-2
pde-12 ain-1 col-63 vbh-1 ttc-36 csb-1 nduf-2.2 sar-1 vps-60 mai-2 pafo-1 eef-1B.1 fipr-17 exoc-7 clec-53 scpl-3 mrps-35 sop-3 rnp-2 gly-9 ucr-2.1 dhs-1 cyp-14A4 fbxb-58 dnj-13
adr-1 mom-1 mex-1 hda-11 rsr-1 jmjd-4 spe-39 knl-3 rpn-3 rps-13 rps-3 maa-1 srpa-68 plrg-1 smr-1 rpl-23 nhr-47 fmo-2 hpr-9 rpl-21 rom-4 gly-5 arx-7 egg-5 ubxn-2
tftc-1 swt-4 smu-2 rocf-1 mog-4 spcs-2 sws-1 mut-15 mrps-16 dsh-2 pig-1 syf-2 idhg-1 pabp-2 evl-14 zfp-1 ife-2 clsp-1 sym-4 nhr-49 mdt-18 his-1 ubq-2 SRP54 rpl-41.2
ubc-25 mpz-5 mys-1 rpl-14 frm-10 vps-4 scd-1 tag-266 tag-340 ekl-1 gcy-33 ndk-1 cku-80 clh-5 dnj-11 rpl-28 syx-5 pix-1 srh-16 pri-2 nsf-1 nrde-4 vps-25 nfx-1 scc-2
panl-3 cdgs-1 sup-35 nac-1 rict-1 scc-1 usip-1 fib-1 rbm-28 vha-9 rsp-7 eel-1 npp-8 col-166 hsp-90 sop-2 nmat-2 npp-14 hat-1 hmgs-1 rab-5 hsp-6 rbm-7 hxk-2 rde-2
fbxb-85 spd-5 rps-19 symk-1 tag-280 set-26 lmtr-3 acs-2 czw-1 acdh-13 ears-2 hsp-1 wwp-1 trap-3 arf-6 dad-1 math-33 ntl-11 idhb-1 col-185 rps-21 tag-72 mdt-19 glit-1 his-3
snx-1 nhr-34 cox-6B rpl-22 tba-2 mog-3 vig-1 peb-1 vha-12 isy-1 atad-3 elpc-2 mars-1 sec-12 phip-1 dhs-8 pqn-71 cnk-1 vps-2 kbp-4 taf-7.2 rme-4 jmjc-1 ile-2 rps-12
ced-9 npp-3 iff-2 ceh-38 tag-281 smu-1 snb-1 pash-1 lin-7 mdf-2 sti-1 pdhk-2 dlc-1 rbg-2 rpl-24 rae-1 utp-20 sas-5 mrpl-12 gfm-1 mrpl-23 cgh-1 ima-1

Transcription factor: nhr-90 (Nuclear hormone receptor family member nhr-90)
